NFX1 (nuclear transcription factor, X-box binding 1)
Homo sapiens, ChEA3 tissue library, cervix

Content: genes co-expressed with the factor in samples of this tissue

Co-expressed genes (300):
RPL7L1P2, OTULIN, OR13K1P, RANBP17, TUBB4BP2, SRD5A1, MEGF11, INTU, B4GALNT2, SMYD4, POLA1, TMEM182, RPAP2, RP11-532F6.2, SMAD2, TIGD1, NOPCHAP1, MGA, PDE10A, CYB5R5, ALMS1, RP11-345I18.4, CPLANE1, TRAPPC3L, ZNF562,
RP11-17E4.1, NUDT13, RP11-956A19.1, ORC4, DCAF13P2, GAPVD1, NHS, RPL31P58, RP11-214J9.1, SPG11, ZNF445, BRCA1, POM121L14P, AL356585.1, AL356585.2, FRK, CARS1, ARID2, RP11-483M24.2, THADA, NUP155, DDX18P1, GAPDHP39, AVL9, VPS26BP1,
TMEM45A, MDN1, RP11-420K10.1, CLN5, TYRO3P, KDM5A, TOP3A, ENOSF1, FAM228B, CCNJP2, GNL3L, MTND1P6, RP11-317F20.2, RP11-1070B7.3, RP11-173G21.1, FAM241A, EIF3FP1, MYO19, PRKDC, KIF24, TAS2R18P, YAF2, MIPOL1, ERVFRD-1, CLASP2,
RP11-823P9.3, SPECC1, POLQ, GDAP2, CEP295, TBC1D31, EFHC1, ERVW-1, CFAP69, RP11-567O18.1, NUP98, ESYT3, HELLS, FGF13, VPS13D, OPHN1, RTL10, NDUFB4P2, SLFNL1, RYKP1, DOCK5, LDHAL6CP, RP11-820K3.4, SULT1B1, NANOGP1,
RAD51D, AACS, WASH5P, ZNF7, TPST2P1, ZNF587B, ANAPC1, RP11-203I2.2, GADL1, SFXN2, BLOC1S6, ACACA, TNPO1P1, CDC42P1, S100PBP, MCM8, RPL9P16, PSMD10P1, NRDE2, ATP10B, SMG1P3, RBM22P4, C2CD3, FANCB, KPNA5,
POTEC, HUWE1, NXNL2, URB1, UNC80, ZZEF1, TCTN1, MED17, TAS2R30, SIK2, NF1, RP11-11M20.2, KSR1, TOR1AIP2, HMGB3P21, POTEI, LTO1, CCDC169, PPARGC1A, SORBS2, AGO3, SPICE1, UBR4, SMG1P4, MTO1,
CCNB1IP1P1, RBM28, RP11-475E11.2, TRAPPC9, RCC2P4, POLR3A, RP11-793H13.12, MYLK3, SMG1, PCDHA4, LIG3, TTC19, SLC22A5, RIF1, SCAI, CHCHD4P5, EXOSC2, RP11-506H20.2, MICAL3, HIF1AN, PATJ, RP11-75A9.3, ANGPTL7, ZNF507, MMS22L,
UGGT2, THOC5, RP11-39E3.4, POLR1A, MORC4, DUTP7, RP3-363L9.1, CEP192, RPL7P46, CENPP, SLC16A4, KRT18P62, ZNF471, TTF2, TANC2, RP11-420B22.2, OR55B1P, RP1-154J13.3, RGPD8, CCDC122, ZYG11A, FTO, POU5F1P5, APOL4, TICRR,
CCDC144BP, UBE2V2P4, SNX18P10, RP11-98J23.1, WDR27, TUT4, SCAF11, RP4-728D4.3, CHD6, ABI2, EIF4A1P8, PRMT1P1, CTPS2, HSPD1P11, AC018463.4, FARP1, RP11-343C2.10, APOBEC2, RP11-556O9.4, RP11-578F21.1, INVS, RP11-792A8.1, ZNF37BP, SPATA12, RP11-674I16.1,
DDX18P5, RHEBP3, ZNF324, RP11-603K19.1, RP11-1264N5.1, CLIP1, CTD-2384B9.1, SHPRH, POLE, ASH1L, SARM1, RP11-72B4.2, ASCC1, RP11-562A8.1, RP11-445J14.1, MTHFD1P1, RP11-115A14.1, ZXDC, RP11-176H8.1, HERC2P9, LARP4P, SFMBT2, PTCD2, MTND2P32, WDPCP,
RP5-1041C10.3, TBC1D8B, HNRNPMP1, NAA25, INTS4, TAS2R19, SLC38A1, KRT8P39, RBM15, KCTD9P5, KNTC1, SPIN3, RP11-438N5.2, RP11-632K20.7, SNX18P25, RP11-124L9.2, RP11-139E19.2, CHD7, SDHCP3, ANKHD1, WEE1, POLR2J2, KDM4C, ZNF224, ITM2BP1,
RP11-720N19.1, SZT2, EPPIN, RNF138P1, RPL12P31, RNF113B, RP11-680L20.1, GOLGA2P5, MRE11, COG8, NUTM2G, TRA2B, CCDC127, RP11-337A23.5, WI2-88277B6.1, VPS13B, PCNX1, SLC25A16, RP11-211A18.2, ARHGAP11B, DZIP1L, ASTN2, RP11-322D14.1, CEP72, RP1-37M3.8
